Organism: Homo sapiens
Source: Enrichr library BioPlex 2017
Set type: proteins that physically interact with the named protein or belong to its complex
Resource: http://bioplex.hms.harvard.edu/

Genes (78):
- ADAM21 (ADAM metallopeptidase domain 21)
- ADAMTS18 (ADAM metallopeptidase with thrombospondin type 1 motif 18)
- AGT (angiotensinogen)
- ANGPTL2 (angiopoietin like 2)
- ANTXR1 (ANTXR cell adhesion molecule 1)
- ARSI (arylsulfatase family member I)
- ASGR2 (asialoglycoprotein receptor 2)
- B4GALT4 (beta-1,4-galactosyltransferase 4)
- BMP1 (bone morphogenetic protein 1)
- CCNJL (cyclin J like)
- CLEC18A (C-type lectin domain family 18 member A)
- CPA2 (carboxypeptidase A2)
- CPA5 (carboxypeptidase A5)
- CSN1S1 (casein alpha s1)
- DHH (desert hedgehog signaling molecule)
- DNAJB11 (DnaJ heat shock protein family (Hsp40) member B11)
- DNASE1L2 (deoxyribonuclease 1 like 2)
- DPEP3 (dipeptidase 3)
- EFEMP1 (EGF-like fibulin extracellular matrix protein 1)
- EGFL6 (EGF like domain multiple 6)
- EPHA7 (EPH receptor A7)
- EPPIN (epididymal peptidase inhibitor)
- ERLIN2 (ER lipid raft associated 2)
- FAM187B (family with sequence similarity 187 member B)
- FBLN7 (fibulin 7)
- FUCA2 (alpha-L-fucosidase 2)
- GLB1L2 (galactosidase beta 1 like 2)
- GNRH1 (gonadotropin releasing hormone 1)
- HAPLN3 (hyaluronan and proteoglycan link protein 3)
- HLA-DRB5 (major histocompatibility complex, class II, DR beta 5)
- HS3ST2 (heparan sulfate-glucosamine 3-sulfotransferase 2)
- IL12RB1 (interleukin 12 receptor subunit beta 1)
- INHA (inhibin subunit alpha)
- INHBE (inhibin subunit beta E)
- INSL6 (insulin like 6)
- ITGA9 (integrin subunit alpha 9)
- ITLN1 (intelectin 1)
- KIAA2013 (KIAA2013)
- LOXL3 (lysyl oxidase like 3)
- LRP1 (LDL receptor related protein 1)
- LRRC32 (leucine rich repeat containing 32)
- LYPD1 (LY6/PLAUR domain containing 1)
- LYZL2 (lysozyme like 2)
- MPPE1 (metallophosphoesterase 1)
- MYORG (myogenesis regulating glycosidase)
- NAPSA (napsin A aspartic peptidase)
- NPB (neuropeptide B)
- NRROS (negative regulator of reactive oxygen species)
- NSG2 (neuronal vesicle trafficking associated 2)
- P4HA3 (prolyl 4-hydroxylase subunit alpha 3)
- PCDHA10 (protocadherin alpha 10)
- PODN (podocan)
- PON2 (paraoxonase 2)
- PROZ (protein Z, vitamin K dependent plasma glycoprotein)
- PRSS2 (serine protease 2)
- PRSS50 (serine protease 50)
- RETN (resistin)
- SCGB1D1 (secretoglobin family 1D member 1)
- SCGB1D4 (secretoglobin family 1D member 4)
- SDF2 (stromal cell derived factor 2)
- SERPINF1 (serpin family F member 1)
- SIGLEC10 (sialic acid binding Ig like lectin 10)
- SIGLEC12 (sialic acid binding Ig like lectin 12)
- SIL1 (SIL1 nucleotide exchange factor)
- SPACA3 (sperm acrosome associated 3)
- SPACA4 (sperm acrosome associated 4)
- SPMIP8 (sperm microtubule inner protein 8)
- ST3GAL2 (ST3 beta-galactoside alpha-2,3-sialyltransferase 2)
- SYPL2 (synaptophysin like 2)
- TINAG (tubulointerstitial nephritis antigen)
- TOR3A (torsin family 3 member A)
- TSHB (thyroid stimulating hormone subunit beta)
- VIT (vitrin)
- VSIG8 (V-set and immunoglobulin domain containing 8)
- VWCE (von Willebrand factor C and EGF domains)
- WNT2 (Wnt family member 2)
- WNT4 (Wnt family member 4)
- WNT7A (Wnt family member 7A)

Set: HSPA5
